PMC10019710-pone.0281637.s004.xlsx-SLE Up Hub genes-Label
Homo sapiens, Enrichr library Rummagene signatures

Study: PMC10019710
Set type: gene sets mined from supplementary tables of open-access papers
Resource: https://rummagene.com/

Labelled up (925):
TAB1, AGPAT2, CCNA2, CLEC4G, SCP2, SARAF, HDAC4, UBE2D3, HSPA4, A2M, RPLP1, CEBPD, HNRNPCL2, IL6, IFNAR2, IP6K2, TAB2, TP53BP1, SNRNP70, ATG7, TK1, SCO2, SRSF7, TIMM44, CSNK2A1,
CNTFR, IFIT1B, ABCF2, ADCY7, MBD1, IFNA4, CCND1, HIRIP3, AGFG1, JAK1, TNFRSF10D, POLR2F, SPI1, TRAF6, PALD1, PSMB9, ZNF622, CASP8, FADD, IRF5, TSNAX, BAG6, NAMPT, SMARCA4, B2M,
UBC, PPM1G, CREBBP, ATP5F1A, UBE2I, IL6ST, HNRNPDL, SNAP23, ACACA, UBA1, TAPBP, IL27RA, IFNA13, FCGR1A, BATF, ABCF2-H2BK1, AR, VIM, LGMN, ALAD, YTHDC1, GTF3A, ISG15, TNFRSF1A, HBG2,
CXCL9, HSPD1, BRMS1, PTP4A3, IKBKE, NSD2, CC2D1A, STING1, LASP1, ITGA4, TIRAP, CRK, PLS1, PITX2, PHKG2, MLH1, TRIM21, KPNA1, CRKL, IFNGR1, NACA, TNFRSF10C, CTNNB1, PHGDH, CYP2C19,
CXCL11, HOXA1, TRPC3, DNAJA3, DNAJB4, KRT18, DHX40, VDAC3, ATP5F1B, PTGES3L-AARSD1, H3C13, IRF7, TAGLN, USP21, PLOD1, TNF, PSMA1, TDRD7, TXN, CCNL1, OPRM1, IGF2BP1, FUT4, CCT3, STXBP2,
HRG, RUNX3, TKT, SOAT1, PXN, LAP3, NOTCH1, GRK5, NAA10, HDAC2, TUBA3D, PTPN2, HADH, MAVS, GRPEL1, COPG1, HSPB1, TNFRSF10A, GBP1, ZNF148, P4HA1, APP, PTBP1, PCBP1, SRPK1,
USF1, FCER2, TP73, YIPF3, CAND1, ALOX5AP, MAPK1, FANCA, TOLLIP, TFG, SBDS, CD86, EGR1, RPS27A, ATF2, SNRPF, TSC22D1, DTX2, CALR, TICAM1, STX4, PLXDC2, CCL2, SMAD3, HSF1,
STAT5A, ANXA7, PARP12, GABPB1, COX17, PLSCR3, SPTAN1, VASP, DAZAP2, RNF11, ACLY, MCC, NAP1L2, DHRS1, CDK2, STX7, CDC37, IFNA8, HNRNPL, DDB1, DEPDC7, ZNF142, STAT6, HOXB6, DDX42,
TNFRSF10B, PYHIN1, C1S, CFL1, ILF3, CCL19, CSNK2B, ARF6, TBK1, TRPC1, CCDC47, RPL38, MASP2, UBE2D1, IFNL1, UBE2B, RXRA, ELF3, RDH11, F2, PITX1, LSM1, DHX58, GBP2, TRAF3,
MRPL40, EIF6, IFIH1, C1R, TYK2, DCTN1, ANXA3, INSR, TRPC7, RPL30, IQCN, ZNF184, IFNA1, ELP2, CPSF6, SF3B3, UBE2E3, GBP3, HGS, WDR33, SMCP, IRF8, NSF, KRTAP4-12, OAS1,
LGALS9B, HACE1, ERCC2, USP18, PIM1, FBXL18, SKP2, ACTN4, DNAJA2, SH3GL1, RAMACL, IFNA5, TUBB, NUP43, NPDC1, CDK9, HDAC1, TLR8, LYAR, RRN3, TJP1, FRAT1, PRDX4, ANXA2P2, PRDX6,
STAT2, HSPA1B, IFI27, MSN, ATG12, IFI44, ARAF, TRH, TRPC6, PML, GADD45GIP1, PDIA2, XRCC6, SRPRB, IRF2, RAD23A, MYOC, PDIA3, SERPINA3, FLT1, ATXN2L, PPM1B, FOS, DDX3X, CBX4,
TNFAIP3, CDKN2A, RRN3P2, BCL3, TUBA3C, SOX10, IL10, SNRPD1, PRDX2, HDAC7, CIITA, LTN1, PSMA7, TSG101, NMI, ANXA5, ALK, CHMP1B, RNF125, SP1, POR, FBLN1, JUN, YBX3, RGS3,
CTBP2, FLNB, SF1, NIF3L1, RBL1, KARS1, CLK1, PMAIP1, ILK, HNRNPA1L2, BPIFB3, CSNK2A3, SF3B4, SUGP1, TRIM28, IFITM2, EMILIN1, SAP25, SMARCB1, EIF3E, VPS4A, MYD88, ACADS, ARPC2, ATN1,
VCAM1, GTPBP4, MYOF, NOC4L, CFLAR, NECAP2, STK38, MUC1, PRKCD, UBQLN2, IL2RA, FN1, TCF4, PCCB, S100A7P3, HERC4, UBE2E2, IFNA2, MAPK6, CD19, CCNB1, IQSEC1, SMARCA2, MCM5, IL7R,
PIAS1, ZNF281, IFI35, RASD1, MRPL53, IFNA6, IER3, RBM48, MVP, PLSCR1, SNX2, ATP6V1B1, PLAUR, IFNG, NUP153, HAGH, RBM15B, ALDOA, ACTN1, HERC6, TOP2A, RACK1, TFRC, SMAD4, ILF2,
GLRX3, BST2, GSR, ZNF318, GSPT2, RNF32, IFI27L1, RPL24, IL21, P4HB, PPP1R3A, RIGI, SNRPB2, EGFR, PCLAF, LIG4, DHX29, SNX6, MCCC2, IFNA10, BCL6, ANXA2, NME1-NME2, PGK1, ARRB2,
SP100, HDDC3, ZFTRAF1, PPIB, ABCD3, SUMO1, EIF2AK2, HSP90AA1, PIAS4, CYP2C9, CCL5, TRADD, VSIR, CASP1, HNRNPA3, APOE, WARS1, SNAPC5, S100A10, XRCC5, PGD, HARS2, SNRPB, H1-2, KPNA6,
IFNA17, IFITM3, GDI2, PKM, PHLDA1, ACP5, IDE, APPBP2, KRTAP4-7, SELP, MTOR, AKAP9, TRPC4, HNRNPCL1, TKFC, GNL3, IGBP1, CHMP1A, EWSR1, GPI, USP33, IFNA14, PIK3CA, NEU4, PITX3,
NONO, BTRC, UBA5, TMOD3, EXOSC4, TAP2, SMN1, S100A7A, PRDM1, TAF2, DSTN, SF3A2, FASN, SERBP1, CTNNBL1, NR4A1, ENO1, YBX1, SFN, MX2, PSMC3, GSTP1, NME2P1, LONP1, HSP90AB3P,
IFIT3, SUMO2, ATG5, TRPC5, SHMT1, RSAD2, NOMO1, KHSRP, CDKN1A, CLIC1, FCGR1BP, RBBP4, IFI27L2, NMD3, S100A7, E2F1, CEBPA, EEF1G, TPRN, RPL31, GANAB, ZNF638, SPRY2, HBG1, ELANE,
PRDX1, PYCARD, STOM, GCLM, TP53, VCL, PLEC, DAXX, CCER1, GLS, TOE1, CDV3, SIRT7, BUD23, IGBP1C, TDP2, IFNA21, UTP4, FANCC, ATP6V1C1, STAT5B, EEF1A2, MDFI, UBE2E1, IFRD2,
NOMO3, PTN, DLK2, GPRIN2, VPS29, PC, IFIT2, IRF3, MED14, EPB41, CHUK, TSPAN6, PTK2, STAT3, PCCA, NEDD4, NME2, RIPK1, BLM, MUL1, RIDA, TANK, PYM1, IKBKG, ZC3HAV1,
SYK, CRY1, IRAK1, DSP, CALD1, HSP90AA4P, LSM4, CYP2C18, IL1B, PALLD, DEPP1, CHMP4B, LSM8, HSPA4L, H3C15, NOX1, LY6E, TBCD, MEPCE, PRKCE, VIP, VTA1, ECSIT, TRMT2A, FAM120C,
PCED1A, LMAN2, PABPC3, MED15, H1-5, PDGFRB, HERC3, PIAS2, SPG7, POLR1B, UBE4B, IRF9, LMNA, SHC1, IL12B, CPT1A, HOXC9, PQBP1, ZBTB16, CHD1, TLK2, GTF2I, ATP6V1E1, SNRPA, CYC1,
SMN2, EZR, USP41P, ANXA11, ACTA1, UNC119, SLPI, ERBB2, SRSF3, KRTAP4-6, HEY2, BRCA1, ZBP1, TRAF4, ZC3H15, JMJD6, VPS26A, PABPC4, NLRC5, CCT2, LDHA, STAMBP, PSMG3, TOP1, DOT1L,
ATP6V0A1, HNRNPD, PABPC1, G3BP1, RAN, SP3, JAK2, ATP5PB, ESR1, FCGRT, ATXN2, SP110, HNRNPA1L3, ICAM1, FOXO3, IL12A, THY1, HNRNPA1, ABHD16A, CUL3, SRPK2, CR2, GAPDH, MYCN, OAS2,
CNOT8, PAFAH1B1, SEZ6L2, ACOT8, CD200, PFN1, SNRPC, ONECUT1, SNRPD2, NUP62, RTF1, HNRNPU, RIPK3, KRR1, CAMK2A, UBR1, NFKB1, USP8, DDA1, PLS3, OGDH, TRIM25, RNF31, CTBP1, SDHA,
PIN4, H1-10, UBE2F, CXCL10, CDK17, GSTK1, SHANK1, TAP1, TRIP12, PRMT1, DYRK1A, PGLS, SEPTIN2, QTRT2, SHMT2, TIAL1, ME1, LZTR1, MAST1, CHMP5, DBT, HOXA9, IFIT1, UBE2NL, SERPINB5,
IFNL3, RTP4, MT-ND4L, STAT1, SRC, IL2RB, CCDC33, PSMB8, PLEKHO1, PRMT3, ATIC, MAFB, SPTBN1, IFNL2, SMURF1, ATF3, NUP214, DDB2, UBE2N, SNCA, OGT, CBX2, NTN4, MED23, DEUP1,
NOS2, SOCS3, MCAT, NR0B2, PTPA, PLSCR4, AIP, ZNF516, HNRNPK, NOD2, SEPTIN9, ORC3, IDO1, FARS2, AZI2, HSPA8, ISG20, SNX1, EEF2, MOV10, CD40, HNF4A, EIF1AD, EMD, MAP3K3,
MDC1, PHF11, XAF1, REL, NFKBIA, KRTAP4-11, APEH, IFITM1, CYP2E1, ENKD1, CFH, SNRNP200, UBA7, ANXA4, ARID5B, TANGO2, ALB, TBX21, CCNE1, VKORC1, HNRNPCL4, TPRKB, KDR, KIT, NAA15,
TARS1, USP54, URGCP, PCBP2, CTTN, HNRNPA2B1, SARS1, CEBPB, HSP90AB1, IFNA7, MAP4, HELZ2, LMO2, XPO1, IQGAP1, FMR1, UBA2, RPL27A, UBAP2L, ADAMTSL4, SNRPA1, PTPN11, KAT5, WARS2, MYH9,
NTF4, PDCD10, SSB, NDUFV2, WDR1, GNAI2, HNRNPC, MAP3K7, TRAF2, MASP1, MNDA, CCT4, SNRPE, UBE2L6, IFNB1, SIN3A, FTSJ3, RBMX, AAAS, NFIX, MX1, SH3GLB1, SPR, MCCC1, STAT4,
INTS11, RERE, GFAP, NOMO2, LGALS9, DNAJB1, SFXN1, OXR1, TTR, SLC35A2, AHNAK, EFEMP2, FLNA, TACC1, CHMP4BP1, VPS35, AGT, PPP1CA, VDR, SENP1, SERPING1, H3C14, CYBB, TNFAIP6, OAS3,
SMAD2, OASL, GCSH, ATM, HNRNPAB, RPS6KB1, HDAC3, IRF4, DDX17, CD81, IGSF21, NUCLEOLIN, ELAVL1, CDC42EP1, EP300, KDM1A, SNRPD3, TNFSF10, AARSD1, UGP2, ATP6V0C, PAWR, LGALS9C, MCPH1, YAP1,
UBD, FUBP3, DHX30, OSGEP, EIF4G1, RELA, RCN2, ZNF764, CLTC, PSEN2, PPP1R10, MATR3, IRF1, CHEK2, COPB1, TXNRD1, PLOD3, THRA, TRAPPC2, HNF1A, RAMAC, VCP, SELE, IFNA16, MLST8
